Organism: Homo sapiens
Source: Rat Genome Database disease ontology annotations
Evidence codes: EXP inferred from experiment; IAGP association of genotype and phenotype; ISS sequence or structural similarity

Genes annotated directly (2):
- ECHDC1 (ethylmalonyl-CoA decarboxylase 1): IAGP from ClinVar PMID:25741868
- ACADS: EXP from CTD; IAGP from ClinVar; IAGP from OMIM; 24 more

Disease: short chain acyl-CoA dehydrogenase deficiency
A lipid metabolism disorder that is characterized by deficiency of the enzyme short chain acyl-CoA dehydrogenase that results in the inability to convert short chain fatty acids.
Identifier: DOID:0080154
Synonyms: ACADSD; ACADS deficiency; Acyl-Coa dehydrogenase, short-chain, deficiency of; Deficiency of Butyryl-Coa Dehydrogenase; Lipid-Storage Myopathy Secondary to Short-Chain Acyl-Coa Dehydrogenase Deficiency; SCADD
Parent terms: is a lipid metabolism disorder
